Organism: Mus musculus
Source: Gene Ontology annotations
Aspect: biological process
Evidence codes: IGI genetic interaction

Genes annotated directly (1):
- Nudt16 (nudix hydrolase 16): acts upstream of or within, IGI with Itpa (occurs in fibroblast) PMID:20081199

GO term: dITP catabolic process
The chemical reactions and pathways resulting in the breakdown of dITP, a deoxyinosine phosphate compound having a triphosphate group at the 5'-position.
Identifier: GO:0035863
Synonyms: 2'-Deoxyinosine 5'-triphosphate catabolic process; 2'-Deoxyinosine-5'-triphosphate catabolic process; deoxyinosine 5'-triphosphate catabolic process; deoxyinosine triphosphate (2'-deoxyinosine 5'-triphosphate) catabolic process; dITP breakdown; dITP catabolism
Parent terms: is a purine deoxyribonucleotide catabolic process; is a deoxyribonucleoside triphosphate catabolic process; is a purine deoxyribonucleoside triphosphate catabolic process
